Gene set: PMC5364060-NIHMS808256-supplement-supp table1.xlsx-ES Pathway Up - Genes-MTORC1 Signaling
Species: Homo sapiens
Database: Enrichr library Rummagene signatures
Study: PMC5364060
Set type: gene sets mined from supplementary tables of open-access papers
Resource: https://rummagene.com/

Labelled up (39):
ADD3, ALDOA, ATP6V1D, BTG2, CDKN1A, CTSC, DHCR7, DHFR, DHFR2, EBP, ELOVL5, ENO1, FDXR, G6PD, GGA2, GPI, GSR, HMBS, MCM2, MCM4, NFIL3, NFKBIB, NFYC, NHERF1, NMT1,
PFKL, PSMB5, PSMC6, RAB1A, RIT1, RPA1, RRM2, SHMT2, SKAP2, TM7SF2, TMEM97, TPI1, TUBG1, VLDLR
